# UCAGUGA

Organism: Mus musculus
Source: miEAA, miRBase Seed family mature

microRNAs (1):
mmu-miR-677-5p
